GO term: histone deacetylase regulator activity
Species: Caenorhabditis elegans
Database: Gene Ontology annotations
Description: Binds to and modulates the activity of histone deacetylase.
Identifier: GO:0035033
Parent terms: is a enzyme regulator activity
Child terms with annotated genes: histone deacetylase inhibitor activity (1)
Aspect: molecular function
Evidence codes: IBA biological aspect of ancestor

Genes annotated directly (2):
- ceh-89 (Homeodomain-only protein): enables, IBA
- ceh-83 (Homeodomain-only protein): enables, IBA

Further genes annotated to more specific terms (1):
kin-29
